Organism: Homo sapiens
Source: Harmonizome dataset MiRTarBase microRNA Targets
Set type: microRNA
Association: target gene-microRNA associations from low-throughput or high-throughput microRNA targeting studies
Measurement: association by data aggregation

Genes (11):
- HNF4A (hepatocyte nuclear factor 4 alpha)
- MYB (MYB proto-oncogene, transcription factor)
- CDK4 (cyclin dependent kinase 4)
- SRSF2 (serine and arginine rich splicing factor 2)
- MET (MET proto-oncogene, receptor tyrosine kinase)
- CCNE2 (cyclin E2)
- CREB1 (cAMP responsive element binding protein 1)
- CAV1 (caveolin 1)
- CDK6 (cyclin dependent kinase 6)
- BCL2 (BCL2 apoptosis regulator)
- MYC (MYC proto-oncogene, bHLH transcription factor)

Set: hsa-miR-34b-5p
Link: http://mirtarbase.mbc.nctu.edu.tw/php/detail.php?mirtid=MIRT000065
